Organism: Mus musculus
Source: Mouse Genome Informatics, Mammalian Phenotype annotations of single-gene genotypes

Genes whose perturbation gives this phenotype (11):
- Adm (adrenomedullin): Adm<tm1Unc>/Adm<tm1Unc> PMID:18097475
- Calcrl (calcitonin receptor-like): Calcrl<tm1Kmca>/Calcrl<tm1Kmca> PMID:18097475
- Cdh5 (cadherin 5): Cdh5<tm3(Cdh5/Ctnna1)Dvst>/Cdh5<tm3(Cdh5/Ctnna1)Dvst> PMID:24567373
- Flt4 (FMS-like tyrosine kinase 4): Flt4<Chy>/Flt4<+> PMID:11592985
- Foxc2 (forkhead box C2): Foxc2<tm1Miu>/Foxc2<+> PMID:12719382
- Gjb2 (gap junction protein, beta 2): Gjb2<tm3.2(Gjb1)Kwi>/Gjb2<+> PMID:21807945; Gjb2<tm3.3(Gjb1)Kwi>/Gjb2<+> PMID:21807945
- Pdpn (podoplanin): Pdpn<tm1Mcws>/Pdpn<tm1Mcws> PMID:12853470
- Ptpn14 (protein tyrosine phosphatase, non-receptor type 14): Ptpn14<Gt(RRR484)Byg>/Ptpn14<Gt(RRR484)Byg> PMID:20826270
- Ramp2 (receptor (calcitonin) activity modifying protein 2): Ramp2<tm1Kmca>/Ramp2<tm1Kmca> PMID:18097475
- Svep1 (sushi, von Willebrand factor type A, EGF and pentraxin domain containing 1): Svep1<tm1a(EUCOMM)Hmgu>/Svep1<tm1a(EUCOMM)Hmgu> PMID:28179432
- Vegfc (vascular endothelial growth factor C): Vegfc<tm1Ali>/Vegfc<+> PMID:14634646

Phenotype: lymphedema
abnormal swelling in the soft tissues of the limbs, or less often the trunk, caused by the buildup of lymph fluid
Identifier: MP:0003390
Parent terms: is a edema
